Organism: Homo sapiens
Source: Gene Ontology annotations
Aspect: cellular component
Evidence codes: IBA biological aspect of ancestor; IDA direct assay; IEA electronic annotation; IPI physical interaction

Genes annotated directly (9):
- SCNN1G: part of, IDA PMID:16423824; IDA PMID:17502380; IPI PMID:21775436; IDA PMID:24124190; 3 more
- SCN1A: part of, IEA
- SCNN1B: part of, IDA PMID:16423824; IDA PMID:17502380; IPI PMID:21775436; IDA PMID:24124190; 3 more
- TRPM4: part of, IDA PMID:27207958
- SCNN1D: part of, IDA PMID:16423824; IDA PMID:19520916; IDA PMID:7499195; IBA
- UNC80: part of, IBA
- SCN1B: part of, IEA
- SCNN1A: part of, IDA PMID:16423824; IDA PMID:17502380; IPI PMID:21775436; IDA PMID:24124190; 3 more
- SCN5A: part of, IEA

Further genes annotated to more specific terms (19):
- GRIK1 (glutamate ionotropic receptor kainate type subunit 1)
- GRIK2 (glutamate ionotropic receptor kainate type subunit 2)
- GRIK3 (glutamate ionotropic receptor kainate type subunit 3)
- GRIK4 (glutamate ionotropic receptor kainate type subunit 4)
- GRIK5 (glutamate ionotropic receptor kainate type subunit 5)
- NALCN
- NALF1
- SCN10A
- SCN11A
- SCN2A
- SCN2B
- SCN3A
- SCN3B
- SCN4A
- SCN4B
- SCN7A
- SCN8A
- SCN9A
- UNC79

GO term: sodium channel complex
An ion channel complex through which sodium ions pass.
Identifier: GO:0034706
Parent terms: is a cation channel complex
Child terms with annotated genes: voltage-gated sodium channel complex (18); kainate selective glutamate receptor complex (5)
